RNASEH2C (Homo sapiens): relations recorded in curated interaction databases

RNASEH2C interacts with ACTC1 (BioGRID) [PMID 30890647]; CAP1 (BioGRID) [PMID 26344197]; CCNB1 (BioGRID) [PMID 26344197]; CCNB2 (BioGRID) [PMID 26344197]; CTPS2 (BioGRID) [PMID 33961781]; DLX6 (BioGRID) [PMID 33961781]; EEF1E1 (BioGRID) [PMID 26344197]; GLUL (BioGRID) [PMID 33961781]; H3C1 (BioGRID) [PMID 36089195]; H3C10 (BioGRID) [PMID 36089195]; H3C11 (BioGRID) [PMID 36089195]; H3C12 (BioGRID) [PMID 36089195]; H3C2 (BioGRID) [PMID 36089195]; H3C3 (BioGRID) [PMID 36089195]; H3C4 (BioGRID) [PMID 36089195]; H3C6 (BioGRID) [PMID 36089195]; H3C7 (BioGRID) [PMID 36089195]; H3C8 (BioGRID) [PMID 36089195]; HSPA8 (BioGRID) [PMID 33961781]; HSPB1 (IntAct) [PMID 32814053]; KIF1B (IntAct) [PMID 32814053]; NUBP2 (BioGRID) [PMID 33961781]; NUDT10 (BioGRID) [PMID 33961781]; OXSR1 (BioGRID) [PMID 22939629]; PKMYT1 (BioGRID) [PMID 35271311].
RNASEH2C interacts with PSMC3 (IntAct/BioGRID) [PMID 26186194, 28514442, 33961781]; RIGI (BioGRID) [PMID 32513696]; RNASEH2A (IntAct/BioGRID) [PMID 22939629, 26496610, 33961781, 35271311]; RNASEH2B (IntAct/BioGRID) [PMID 22939629, 26496610, 33961781]; TLN1 (BioGRID) [PMID 26344197]; VAC14 (IntAct/BioGRID) [PMID 32296183].
RNASEH2C is in a complex with RNASEH2A (IntAct) [PMID 14681455, 21177858]; RNASEH2B (IntAct) [PMID 14681455, 21177858].